Organism: Homo sapiens
Source: ChEA3 tissue library, ovary
Content: genes co-expressed with the factor in samples of this tissue

Co-expressed genes (300):
RP11-60C6.8, RP11-576N17.3, FEZF1, RP11-615J4.4, GAPDHP53, RP11-81A1.3, DNM1P28, PRR30, AC005077.7, RP11-690I21.1, RP11-748L13.2, RP4-666O22.3, XYLB, MAGEA13P, ENO3, SDC4P, AC125238.2, POMC, SLC7A5P2, SCB-64M4.1, RP11-400G3.5, CYP4A22, AC083862.6, MAP1LC3P, RCC2P3,
GS1-542M4.3, RP11-112J1.3, EVPLL, PAF1, EPB41L3, RP11-215G15.4, RP11-88L20.1, MDC1, STRN4, AC114812.9, BNIP3P28, RP11-259P15.3, OLIG2, LL0XNC01-73E8.1, MRGPRD, ZFYVE28, TCP10L, DNAH1, SELENOT, SPEM2, CTB-179I1.2, SETD5, RBM22P4, COX11P1, RP11-322A17.1,
CNN2P6, GPSM3, RP5-979D14.1, CNN2P12, RP11-375N15.1, AFF3, CCDC134, C9, RP3-347M6.3, EEF1GP5, ZNF736P9Y, RP11-5N11.1, RSRP1, KRTAP5-8, CDC37P1, TUBB3P1, ANKRD53, RP11-925D8.3, AC007551.2, FAM76B, PLGLA, CHIC1, GJA1P1, SCX, FBXW4P1,
DGKB, RP11-481A20.8, CYP21A1P, C6, RP11-685B14.3, CTD-2384B9.1, CARHSP1, EXPH5, LBP, IK, RPL21P75, RPS7P6, ZNF12, ATP5MC1P5, EIF2B2, ANXA8L1, CICP24, WFDC10A, DUX4L46, CYP2F1, SMUG1P1, YWHAQP7, CLEC16A, ACSM2A, IDH3A,
GLUD2, OR52P1, AC007386.3, GOSR1, CCDC9, CTB-88F18.2, CLASRP, STPG1, HSP90AA5P, EIF2A, MTCO1P24, ZSWIM6, IGKV1OR2-1, RP11-163G10.4, RP11-40A7.2, BX842568.1, CYP2W1, KRT8P45, ACADS, KRT17P8, TBXA2R, RP1-154J13.3, RFX4, RPL37AP1, SEC14L4,
AC005838.2, RP11-616L12.4, ACP4, RP11-293B7.1, CTD-2200P10.1, AGXT2, FAM185A, SLC25A42, RP11-29H23.5, RP11-20L24.1, ZNF653, ZNF112, SHE, PLPP3, SLC29A4, LTB4R2, RP11-492M23.2, CBS, PCDHGB1, TGM1, GCK, NDUFA10, SUZ12P1, PGM5, CHST13,
RP5-1115A15.2, GS1-388B5.1, OR52H1, KLHL12, HSPB7, HOXB1, C5, NPHP3-ACAD11, DBH, APOA5, TMEM204, RFX2, CLPTM1, CDH6, ZNF587B, ABL2, AC002398.9, SETP20, PPP1R1C, FYCO1, GPT2, RP11-807H22.6, KISS1R, HAMP, BANP,
SLC16A13, RP11-182I10.1, TTC34, NR1I3, RORC, C10orf71, TUBBP2, SLC6A18, SERPINA11, RSRC1, GCNT1P3, PZP, C1orf167, REL, CD93, TOLLIP, LDHD, ACP5, GPT, MSTO1, PEX12, DCAKD, KHK, EIF1AY, SPIDR,
IGF2, SLC13A4, ROBO4, CPLANE2, PPP1R12A, CGNL1, EPPIN, SIGLEC8, SH3GL1, TNRC18, GS1-21A4.2, UGT1A1, AC241585.1, NLRP9P1, ARHGAP27, GIT2, NUP62CL, MT1G, AP000349.1, AP000349.2, SLC25A22, RELL2, HJV, DHODH, RP11-119F19.4,
GUCA2B, PPP2R2D, BMP5, AC111155.1, VPS37C, TUBBP5, RPL21P6, RP11-20I23.1, ASPDH, IFI27L1, SNED1, PSEN2, KCNK10, PHB1P12, RPL5P2, RBP5, RBM47, IGFALS, SHANK3, ZNF740, RPS14P8, KATNIP, GSTA2, AL049758.2, SYT8,
MTND4P20, ATP1A4, GCGR, RPS12P20, FO538757.1, HRG, FNDC5, YBX1P3, PNCK, CT47B1, SARDH, ALG1L9P, RHOH, FCAR, EXOSC2, SPTBN2, TNRC6C, CTB-47B8.5, HLA-H, GOT2P3, RPL7P1, GCC2, SERPINA1, FURIN, PON3,
IGLV1-50, LRRC25, PCK1, UPB1, LCAT, CPN2, DNHD1, STX4, RENBP, RP4-583P15.14, HSPA1B, MIA2, IGHMBP2, CATSPERH, GABRE, FUOM, OBSCN, PDE1B, SCGB2B2, SKI, PRODH2, SF1, APOA4, ZNF264, ALG12

Transcription factor: TSHZ1 (teashirt zinc finger homeobox 1)
